cholestasis
Homo sapiens, Harmonizome dataset GAD Gene-Disease Associations

Set type: disease
Association: gene-disease associations curated from genetic association studies
Measurement: genetic association by data aggregation from genome-wide association and other genetic association studies

Genes (7):
- ABCB11 (ATP binding cassette subfamily B member 11)
- ABCB4 (ATP binding cassette subfamily B member 4)
- ATP8B1 (ATPase phospholipid transporting 8B1)
- ESR1 (estrogen receptor 1)
- HLA-DPA1 (major histocompatibility complex, class II, DP alpha 1)
- SLC22A1 (solute carrier family 22 member 1)
- SLC22A3 (solute carrier family 22 member 3)
